Organism: Drosophila melanogaster
Source: FlyBase phenotype annotations (phenotypic class, or the anatomical structure affected)

Genes whose perturbation gives this phenotype (2):
- exd (extradenticle): exd<EM5> PMID:1976570
- f (forked): f<36a> PMID:8244011; f<hd> PMID:8244011; f<14K> PMID:8244011

Phenotype: prothoracic dorsal trichome
Any larval dorsal hair (FBbt:00004980) that is part of some prothoracic segment (FBbt:00000017).
Identifier: FBbt:00002744
Parent terms: is a larval dorsal hair; part of larval prothoracic segment
